# Teratoma

Organism: Homo sapiens
Source: Harmonizome dataset DISEASES Text-mining Gene-Disease Association Evidence Scores 2025
Set type: disease
Association: gene-disease associations from automated text-mining of biomedical literature
Measurement: association by text-mining

A germ cell and embryonal cancer that is an encapsulated tumor with tissue or organ components resembling normal derivatives of all three germ layers. (Human Disease Ontology, DOID_3307)

Genes (1142):
POU5F1, NANOG, SOX2, KLF4, AFP, LIN28A, MYC, FGF2, SOX17, FUT4, NES, BMP4, LIF, PAX6, GATA4, FOXA2, SALL4, CD34, SOX1, THY1, ALPP, UTF1, ZFP42, ENG, GDF3,
KIT, DPPA3, DPPA4, NT5E, MIXL1, GATA6, FBXO15, ISL1, NOG, DAZL, PTPRC, CDX2, ESRRB, FGF13, PECAM1, PRDM14, TP53, GFAP, FGF4, TGFB1, DND1, GAPDH, OTX2, GDNF, ALPG,
EGF, DPPA5, FGF5, FGF8, ALPL, SYP, KRT7, MYCL, SOX9, ALPI, CD44, LEFTY1, NANOS3, TCF4, DNMT3B, INS, KITLG, PROM1, PPP1R12C, SHH, ITGB1, MYOD1, NCAM1, FGF7, FGF10,
CTNNB1, NODAL, DMRT1, ENO2, MNX1, WNT3A, FGF9, FN1, ALB, KDR, DPPA2, TNFRSF8, NKX6-1, LEFTY2, TNNT2, VTN, TUBB3, IGF1, ACTB, FGF18, FGF6, FGF20, NEUROG3, CXCR4, FGF17,
TFAP2C, TBX5, FGF3, FGF16, FGF22, BDNF, LGI1, TBX3, MEF2C, NEUROD1, MYH6, DDX4, HGF, NKX6-2, EOMES, CEACAM5, HES3, MYH14, GPC3, TERT, OLIG2, KRT20, LMX1A, TFCP2L1, STRA8,
PAX7, NANOS2, CDH1, WT1, BMP2, CDH5, CD99, ALCAM, POU3F2, MYOG, GJA1, NEUROG2, CNTNAP2, NKX2-5, ASCL1, DNMT3L, CALB2, RBFOX3, SRY, PDGFRA, AKT1, CXCL12, RAG2, MYL2, MAP2,
SCARA5, PAX8, GLIS1, GRIN1, HOXB4, CD99L2, PNMA2, EPCAM, CDKN2A, RUNX2, NKX2-1, H3-3B, CD9, H3C12, MSX1, ZSCAN4, ACAN, GBX2, TGFB3, PAX3, INSC, CDH2, IGF2, H3C13, H3-5,
TH, KRT19, IL2RG, H3-4, NKX2-2, PODXL, HORMAD1, CNTF, KRT18, IL6, NGF, DKK1, KLF2, CD19, NR4A2, TET1, MYT1L, DLK1, STAT3, PRDM1, ZG16, PXDN, PXDNL, SOX7, GSK3B,
DNMT1, PIK3CA, MYL7, GATA2, ETV2, HNF4A, CD24, SOX10, ZSCAN10, MYF5, TG, MESP1, CLDN6, ITGA6, PITX3, AMPH, PTEN, CHGA, KRT8, BMP7, CSF3, BGLAP, DICER1, NGFR, MCAM,
MYCN, CD4, CD8A, RCVRN, HLA-G, ERAS, PAX2, SPN, SMARCB1, SMARCA4, KRAS, PIK3CB, ITGAM, AMH, PIK3CG, MTOR, PIK3CD, BCL2, DPP6, CASP3, IL3, EZH2, HAND2, NR5A2, FOXG1,
NTF3, CDKN1A, SMAD2, RAB4A-AS1, CDY1B, ANPEP, ZIC3, GATA3, FOXD3, COL1A1, TK2, SYCP3, TBX6, DNMT3A, MEX3D, CCND1, DPP10, RPE65, FLT3LG, ZBTB16, BIN1, ZNF296, GDF5, NR0B1, EN1,
GLB1, ADGRA3, IGLON5, MDM2, IL10, DCX, LGR5, TBXT, IFNG, DPYSL5, ONECUT1, MME, COMMD3-BMI1, BMI1, CRX, GYPA, SST, KRT14, CCND2, ANGPT1, WNT3, SIX2, NOBOX, PAX4, SUZ12,
KRT5, HIF1A, BIRC5, MYOCD, VWF, IL1B, POTEF, LIFR, BRAF, SATB2, LHX2, SNRPN, GFRA1, ANXA5, CDK4, NR6A1, SNAI1, MAPK3, COL2A1, TNF, PDGFRB, ACVR1B, VCAM1, RASGRF1, RUNX1,
CDH17, LHX1, FOXL2, HOXA9, VSX2, GCG, CD274, MOG, HDAC9, S100B, ELF5, HLA-A, TSPY1, MSI1, SYN1, EGFR, SMARCD3, TET2, BRCA1, SOX3, H2BC21, KLF17, HPRT1, PTF1A, IBSP,
B2M, PCNA, TBR1, IL2, EHMT2, SPP1, SNAI2, NOTCH1, WNT4, SP7, NRAS, KLF5, SIX3, RHO, SLC17A7, OSM, PIWIL2, OLIG1, TET3, TNNI3, CD80, NF1, CER1, EPO, ESR1,
BCL11B, CNP, TEK, CSF2, BCL2L1, MSX2, TNMD, HLA-E, CDY1, GAD2, TGFBR1, MEOX1, TJP1, IDO1, BMP6, CDK1, LIN28B, WNT5A, CD86, CALB1, CDY2A, NEUROG1, HCN4, GRIN2B, MMP9,
CASP9, CD47, HOXB1, GAD1, DGCR8, PPARG, TFRC, CD68, ACTC1, SMAD4, MECP2, ELN, ABCG2, PPY, SOX11, FOXA1, NTRK1, RBBP4, SPRY4, THPO, WNT1, ARGFX, GDF9, KDM1A, TGFB2,
ERBB2, HNF1B, TNFAIP6, VIM, LCOR, TBX18, FGF1, ACTA1, POU3F4, HDAC1, EEF1A1, KLHL11, CTCF, KCNJ6, RLBP1, SERPINA1, NFATC2IP, CDK2, GATA1, CD38, ATM, PSMA7, TEAD4, JARID2, CCL2,
ZIC1, HNF1A, ACTA2, DIO3, TAGLN, CD40, DMD, JUN, NR2F2, SYN2, SMAD3, EED, TCL1A, SOX5, PSG4, RNF2, EPAS1, CIITA, NRG1, TCL1B, OTX1, SUV39H1, PSG11, FOXA3, JAG1,
PIWIL1, PSG6, SYN3, HMGA2, LRTM1, RYR2, TAL1, CXCL8, HHEX, MYH7, CD63, SOX6, SIRT1, CHAT, PAX9, DES, SLC5A5, NPPA, SALL1, UBC, ICAM1, SRC, ERVW-1, DNTT, DLL1,
RSPO1, EEF1A2, SIRPA, EWSR1, FOXF1, GRM5, TBX20, PDX1, TRIM71, LOX, LEF1, ACTN2, FSHR, CDKN1C, FGFR1, CCNL2, PSG3, ERVFRD-1, SPARC, POU3F1, CTLA4, CDX4, CDH15, AR, RB1,
MBP, FOXH1, BEST1, COL10A1, IGF2R, DLL4, FABP7, LMO2, ATF7IP, ZIC2, HOXA5, CACNA1C, FOS, ERV3-1, PTCH1, HRAS, IL1A, ACVR1, NR5A1, PARP1, PDPN, CORIN, POMC, BOLL, ARID1A,
DNAH8, H2AC20, FOXN1, H2AC18, PDGFA, DROSHA, MUC1, CD81, REC8, PSG7, TCF3, ALDH1A1, IL4, TGFA, FST, MESP2, HDAC2, DLX5, PITX2, CD200, FOXP3, BRCA2, HOXA3, MYF6, LATS2,
MAP2K1, FGFR2, PSG8, PSG9, ZEB1, SOX21, ELAVL3, POU4F1, TBP, CDK6, FAH, LHX3, KDM2B, TFE3, MYB, POU4F2, IHH, ATOH7, CDKN1B, WNT11, GDF6, AXIN2, TNNI1, MYH11, CHEK2,
SYCP1, PRKDC, DOT1L, CDX1, FLT1, HLA-C, ZFP37, KLRK1, PIWIL4, APP, IDO2, PSG1, SPI1, PGK1, LMNA, GLI1, CCNA2, SFRP2, PPP1R1B, NTF4, AXIN1, GNRH1, PMAIP1, LHX5, PRL,
MEST, PSG2, CALD1, TSC2, ATRX, MITF, GFI1B, FASLG, HIC1, RET, BAX, SNCA, HES5, PGR, COL7A1, MEIS1, NR2C2AP, CCN2, MBD3, SLC2A2, SOD1, SMARCC1, GP2, TWIST1, TFAP2A,
MAGEA4, GDF7, FGFR3, IL7, POSTN, ACVR1C, ZP3, MET, GAP43, TTN, ALK, TDG, ZP2, PRDM16, ITGA2B, DLX2, EVX1, IRX4, PSMD5, FOXO1, SOX4, BAK1, IGF1R, RASSF1, CD79A,
HLA-B, PCGF6, SETDB1, GABRB3, RING1, KCNQ1, NEFM, RYBP, WDR5, CBX3, NEFL, EYA1, EFNB2, ACR, ITGA1, L1TD1, MSGN1, GRIN2A, ZP1, NTRK3, KDM6A, SCN5A, CD33, CGB5, ETS2,
BANF1, TERF1, H2AX, AURKB, BMP8B, SMARCA2, SALL2, LCE1F, SIX1, WNT7A, PHC1, SMTN, ZEB2, TNKS, SMAD5, GNL3, TNKS2, THBS1, TYR, ZFX, CSH1, TCHP, ITGA4, CEBPA, HAND1,
CDKN2B, PHC3, RHOA, GNAS, ITGA5, GRN, WNT8A, GFI1, CHRD, PCGF1, CRP, ETV6, EP300, IL11, MAEL, DLG4, DCN, IDH1, CSH2, PGK2, HOXA10, VRTN, KCNH2, TMSB4X, IL15,
MMP2, RARG, SGCA, ABL1, CD59, NFKB1, E2F1, RBBP7, CCK, KRT15, ID4, HOXC5, CREB1, GDF11, DAZ1, FOXJ1, LMX1B, CBX2, LMNB1, TNFRSF10A, GCNA, CDR2L, ADAM22, RAG1, UHRF1,
AIF1, ITGB3, NAPSA, SLC1A3, TIMP1, PAX1, CD5, SFTPC, SMARCC2, EMX2, HBB, KCNJ2, MSH6, PSG5, RBL2, UNC119, HEY1, H2AZ1, MGMT, CCNB1, DDC, REXO1, DLX1, EPHB2, VCL,
SMN1, MLLT3, TTR, MTF2, COL1A2, GCM1, YAP1, PRG4, CCL5, SDHC, PIK3C3, PHOX2B, GJA5, CBX1, PAX5, MLH1, ELP1, EZH1, TP53BP1, WNT2, CYP26A1, DKK2, WNT2B, CNMD, CBX5,
NUTM1, CYP3A4, UCHL1, GRM1, CD40LG, KDM3A, BTC, EHMT1, FBXW7, B3GAT1, YAF2, APOE, TRIM28, TWIST2, S100A4, MKI67, MSH2, PTPN11, CASQ2, FIGLA, PCGF2, CNN1, SSX2, CSF1, KCNA3,
MUC5AC, NEFH, TUB, KDM6B, SOX15, SLC18A2, GADD45A, SLC2A1, HOXB2, CCDC169-SOHLH2, ATOH1, CHEK1, ZFPM2, PEG10, REST, SMN2, PDGFB, TOP2A, CHD1, THAP11, HSP90AB1, MYH3, AQP1, DNER, RELN,
TDRD12, NEUROD2, GSK3A, SOHLH2, BMPR1A, ALDH1A2, CCNA1, HTT, CDH11, PRF1, HMOX1, PEG3, PBX1, UCN3, KMT2A, HSP90AA1, FABP4, ASCL2, GALC, EDN1, GUSB, FOXO3, TPRX1, MERTK, LHX8,
NID1, TP63, HSPA4, CNTN2, NOTCH2, TGFBR2, FLT3, FMOD, MMP13, KAT2A, FCGR3A, HENMT1, SLC17A6, PHGDH, ZP4, PSEN1, SDC1, PGF, SETD1A, PATZ1, SOHLH1, FCGR3B, ACE, ASGR1, WNT5B,
HOXA2, CDH3, ID2, PRKACB, LGALS3, TLR3, KHDC1L, PINK1, HSPG2, RAD51, CDKN2C, PMEL, FOXP1, IRX3, ETV5, FZD7, TSG101, LHX9, PRKACA, IL17A, ID1, AGO2, HOXC8, PROX1, RARA,
NSD1, GSX2, EGR1, FOXP2, MAFA, SCD, PRKACG, ERBB3, FOXD1, PPIG, PLP1, WFDC2, RBBP5, CYCS, INSM1, DLX3, KAT2B, IDH2, AQP5, CCNE1, FZD5, KLF1, PRKN, HSP90B1, MUC2,
XRCC5, CITED1, OCLN, CD28, CCR5, METTL3, MAFB, NTRK2, ACTL6A, RAMAC, FRZB, VEGFC, CTRL, DKK4, HOXB5, SMO, TLR4, APLNR, MMP3, NUMA1, CYP19A1, EGR2, ARG1, SMARCD1, GLI3,
HEY2, HOXD11, ZNF362, ACVR2A, XPA, KLRC1, GZMB, TEX19, CD82, JAG2, CALCA, SRF, STMN2, MKX, KDM1B, DMRT3, MPO, MACROH2A1, DMRT2, FGA, ARR3, SFRP1, LRP5, RBPJ, SIN3A,
KHDC3L, TDRD5, KRT10, GLI2, SERPINF1, F3, SLC6A3, DKC1, GPT, BMP5, SOX18, MEN1, HDAC3, SCGB3A1, CFTR, CBX7, SMARCA5, KLK3, DMAP1, CYP3A7, RPS6KB1, RCOR1, JAK2, STUB1, TIMP2,
SMC4, PAEP, MAG, NCR1, MESD, CASP8, BMPR2, DUSP9, DAB2, LHCGR, AMHR2, BMPR1B, FUS, RNF17, PTN, PLAGL1, CDKN3, IGFBP3, TIMP3, TCF7L1, COMP, DSPP, L1CAM, KAT5, TCF15,
PRKCA, CCND3, WRN, CXCL10, FOSB, GMNN, FOXC1, MEIS2, MAPT, CDKN2D, HOMER3, UPK3A, TDRD1, GHRL, SLC1A2, H4C6, PEF1, CNPY1, CTCFL, ESRRG, CYP26B1, H3C3, HTN1, PVALB, MAGEB3,
KRT3, DMP1, SETD2, ETS1, SIRT6, IFNB1, ABCB1, NIM1K, ZNF569, GPC4, CKM, UTRN, RORA, SCARB1, SCGB1A1, CD276, MED21, ITGAV, MAGEA2B, B3GALT5, DACH1, LDHA, ZNF629, BRD4, FZD2,
MMP1, NF2, PPARGC1A, ZIC5, TEKT1, LAMP1, TARDBP, ARID1B, PRDM5, ZNF44, LOC102723407, PMS2, SMARCA1, BARHL1, DYNC1I2, AURKA, PTGS2
